Gene list: esophageal epithelium
Species: Homo sapiens
Database: Harmonizome dataset TISSUES Text-mining Tissue Protein Expression Evidence Scores
Set type: tissue
Association: protein-tissue associations from automated text-mining of biomedical literature
Measurement: association by text-mining

Genes (581):
SPRR3, EPC2, KRT4, ATP12A, ATP4A, ECRG4, TP53, CDX2, TMPRSS11A, KRT14, KRT13, CCND1, PTGS2, ELP1, H2BC11, PCNA, CDH1, IVL, TSPAN18, RSRC2, THSD1, CDX1, LDOC1, LAMC2, MUC2,
KLF5, LPCAT2, EGFR, DCUN1D1, DSC2, FHIT, RPL28, CLDN7, CDKN2A, MCM4, HRAS, ANXA1, REPS2, TOM1L1, SPRR1B, RPL7P32, MAML1, FAP, SLC22A17, KRTDAP, CLDN1, KRT8, KLF4, NMT2, ALDH2,
NPY1R, CENPH, ATOH1, CRNN, SSBP2, CCL26, TENM2, CCL11, RBBP6, STOML2, FSCN3, ANXA10, TM4SF5, DCLK1, LYPD3, HELZ, S100A8, FSCN2, DSG1, TERT, OCM2, OCM, MUC21, POSTN, FSCN1,
SPRR2A, RBBP8, PTGES, CLDN3, OPA3, RECK, ELF3, AKR1C2, TRPV1, HAUS3, KRT6B, CCAR2, IL15RA, NAA10, PRKAA1, FRAT1, GSTA1, SOX4, S100P, RPL7, IL5, TJP1, CLDN4, GKN1, GPX7,
S100A9, CDC25B, DSC3, H1-10, SH2B1, CLDN14, PDCD4, S100A12, MUC17, GSTA3, FKBP6, GSTA4, GSTA2, CYP2E1, PSMD10, BNC1, SUGP1, KRT18, MAN2C1, DMBT1, MIR25, CDH2, CBR3, MCM2, SLC12A1,
F2RL1, BMP4, KRT7, GSTP1, AKT1, TSLP, RXRG, MAL, OCLN, DKK4, RPS6KB1, MMP14, DOCK8, SPRY4, DNTT, GDI2, RARB, TLR3, CBX3, TTK, MTOR, BAX, FXYD3, PDE2A, CAV2,
ZEB2, CIP2A, IL13, ANXA2, GCAT, SOD2, MCM7, CLDN18, POLB, DVL3, CTNND2, MSI1, EZR, ANKK1, CDC5L, AKAP12, MET, PCTP, TGFB1, GPX3, MIR214, LGR5, MUC5B, DNMT1, ERV3-1,
ING1, LCN2, CTAG2, TRPV4, POLK, GATA6, ABCC5, HMX2, TGFBR2, KRT5, NOX5, LGALS7B, SULF1, SHH, ADGRL1, PRTN3, DLG3, DEFA5, S100A2, BCL2L1, IGFBP3, EPX, CASP3, FGF7, CRABP1,
RASSF10, RAB11A, AKR1B10, PINX1, USP9X, OSMR, GAPDH, FABP5, ID1, ASCL2, CA3, ULK1, ARSH, CDK11A, MIB1, MAPK9, NOTCH3, GLB1, RPL13A, FN1, SOX9, DKK1, TAC1, PDGFD, AGR2,
DGCR8, RNPEP, VEGFA, MMP21, PLCE1, KDM4C, RNGTT, CDK6, MMP26, KDM4B, RASSF1, DCAF1, GPR39, PTK6, FLOT1, CDKN1A, MIR185, SFRP2, SCGB1D1, MIR21, DROSHA, ME3, PEBP1, XAF1, HACD4,
VPS35L, ADO, CAPNS1, ARF1, DELEC1, ANXA5, CENPF, FBXO32, TNRC6C, BIRC5, RIPK1, CFAP251, ERBB2, CCNA1, RAPGEFL1, GPR158, CDH13, TMEFF2, RBMS3, FAM135B, CLDN6, MAP1LC3B, COXFA4L3, ANO1, S100A4,
SIX1, YY1, MAP1LC3C, ZIK1, ZSCAN18, WNT2, DIRAS1, RNF8, BAGE3, S100A14, SYF2, FNBP1, SPHK1, DENND2D, RSPO4, WRAP53, ATG5, ATF3, NCR1, RIOX2, MTA1, ARHGEF4, MIR203A, CKS2, MMP7,
LOXL2, CCDC88A, TSPYL5, NDUFAF2, SETD1B, MIR145, DICER1, CACNA2D3, LRATD2, ASH1L, SMAD4, ARHGAP5, SMARCD2, TSPYL4, H2AX, PARP1, CSNK1A1, RACK1, SMYD2, BIRC2, CIAO1, NPRL2, PDGFRL, RAB37, RPL6,
WIF1, SIAE, NKX2-8, LTO1, BMI1, MIR100, PLCD1, CDK4, STAT3, ADAM29, AKIP1, COX6C, RPN2, PTEN, PHF8, SHROOM2, MARCHF8, UBE2M, MED23, E2F5, CAPN10, CAPZA1, SERBP1, MECOM, EIF5A2,
DACT2, ERP44, MIR10B, KLF10, MAP3K3, MCRS1, S1PR5, EZH2, EHD2, MYEOV, NDRG2, MDC1, ERO1A, MMP2, HOXA13, CCT5, MIR98, PCDH17, RAD51, CCN1, TDG, TSGA10, YES1, PCLAF, ITGB4,
STOM, FGF4, EMP3, MAD2L1P1, TP53INP1, SKP2, PPP1R3A, SOX6, PCCA, MT1M, SPINT2, LTA4H, REEP5, DNMT3B, HAS3, TP73, LRP1B, DUSP6, PLK1, HSPB2, C19orf48P, KRAS, SLC52A3, LAP3, TNFAIP8,
BIRC6, PARD3, UCHL1, TTN, RETREG1, RABAC1, MAD2L1, S100A10, BUB1B, FGFR2, BAD, UBE2L3, PDIA3, SLC39A6, MDM2, TFPI2, KLF6, MACC1, ID4, LGALS3BP, ZFP42, MADD, MMP9, PBX2, FERMT2,
ITGA3, NDN, CASP9, DIABLO, TNK2, TFAP2B, SUB1, CCNB1, S1PR3, ALOX12, PFKL, PRKCI, CTHRC1, MTDH, GPA33, GGCT, UPK1A, PTTG1, RRAS2, RRM1, RAB25, POU3F3, GOLPH3, FGF19, FASLG,
FBN2, TPM4, S1PR2, PIK3CA, SGTA, GPX2, KPNA2, ZMYND10, CTSV, EIF2AK2, HSPA8, MIR15B, KAT2B, CDK2, ECT2, ALDH1A1, MIR133B, MIR10A, RARRES2, MT1G, SEMA3B, SHANK2, RRM2B, RELN, MMP1,
MIR183, PKP1, MIR27B, NOXO1, SLC31A1, NFIL3, BNIP3L, GSTM2, LTBP3, SLC12A6, CYP2C9, TPX2, LTBP2, TWIST1, CALR, PYCARD, CCL20, TBX1, CCNG2, RUNX3, BHLHE40, MIR192, HPGDS, HES5, FOSL1,
SP1, NUPR1, CTTN, ITGA6, MGMT, MIXL1, CAMK2B, TLR9, NEFH, MAP4, CTBP2, TNFAIP6, PDPN, HSP90AA1, TFF1, ATF4, DIRAS3, CTCFL, VEGFC, CD247, FOXA2, ALOX15, FLOT2, METAP2, MAPK7,
WNT5A, CITED2, DNMT3A, CCNE2, NOTCH1, KLRK1, FLT4, S1PR1, EIF5A, TRAF6, CXCL9, TYMS, CHEK1, CSTA, BIRC3, RAP1B, PTPRD, CASP7, BMP6, UMPS, P4HB, HYAL2, FOXC1, TFF3, HOPX,
RBPJ, MTSS1, YAP1, CELSR3, XIAP, NEO1, RB1, TNFRSF25, MSN, NOX1, CCN2, MTAP, GADD45A, GSTM3, ATRX, EPHA3, ZHX2, NGFR, ABCG2, TLR5, NDUFB9, PLA2G4A, CEACAM5, SULT2B1, MYCL,
CCND2, MIR223, SNAI2, PCDH11Y, PIN1, PGAM2
